congenital myasthenic syndrome 7
Drosophila melanogaster, Alliance of Genome Resources disease annotations

A congenital myasthenic syndrome characterized by autosomal dominant inheritance of presynaptic defects with onset of symptoms in early childhood that has material basis in heterozygous mutation in the SYT2 gene on chromosome 1q32.

Identifier: DOID:0110659
Synonyms: CMS7; congenital myasthenic syndrome 7 presynaptic; congenital presynaptic myasthenic syndrome with or without motor neuropathy; MYSPC
Parent terms: is a autosomal dominant disease; is a congenital myasthenic syndrome
Evidence codes: IEA electronic annotation

Associated genes (1):
- Syt1 (Synaptotagmin 1): implicated, CEC (P{UAS-Syt1.I426K}unspecified) PMID:30533528 | implicated via orthology, IEA based on SYT2 (Hsa)
